Organism: Homo sapiens
Source: miEAA, GO Annotations indirect mature

microRNAs (443):
hsa-let-7a-2-3p, hsa-let-7b-5p, hsa-let-7c-3p, hsa-let-7c-5p, hsa-let-7f-5p, hsa-let-7g-3p, hsa-miR-1-3p, hsa-miR-101-5p, hsa-miR-103a-3p, hsa-miR-106a-3p, hsa-miR-1193, hsa-miR-1207-5p, hsa-miR-1208, hsa-miR-122-5p, hsa-miR-1227-3p, hsa-miR-122b-3p, hsa-miR-1231, hsa-miR-1237-5p, hsa-miR-124-3p, hsa-miR-1244, hsa-miR-1245b-5p, hsa-miR-1246, hsa-miR-1250-3p, hsa-miR-1253, hsa-miR-1261,
hsa-miR-1266-5p, hsa-miR-1276, hsa-miR-1277-5p, hsa-miR-1279, hsa-miR-128-3p, hsa-miR-1285-3p, hsa-miR-129-5p, hsa-miR-1290, hsa-miR-1292-5p, hsa-miR-1304-5p, hsa-miR-1305, hsa-miR-130a-3p, hsa-miR-130b-3p, hsa-miR-1324, hsa-miR-133a-3p, hsa-miR-133b, hsa-miR-139-5p, hsa-miR-142-3p, hsa-miR-142-5p, hsa-miR-143-3p, hsa-miR-1468-3p, hsa-miR-146a-3p, hsa-miR-147a, hsa-miR-148a-5p, hsa-miR-155-5p,
hsa-miR-15a-5p, hsa-miR-15b-5p, hsa-miR-16-5p, hsa-miR-17-5p, hsa-miR-181a-5p, hsa-miR-1825, hsa-miR-1827, hsa-miR-183-5p, hsa-miR-185-5p, hsa-miR-186-3p, hsa-miR-18a-5p, hsa-miR-18b-5p, hsa-miR-1909-3p, hsa-miR-190a-3p, hsa-miR-190a-5p, hsa-miR-190b-5p, hsa-miR-1911-5p, hsa-miR-1914-3p, hsa-miR-1915-5p, hsa-miR-192-5p, hsa-miR-195-5p, hsa-miR-196a-5p, hsa-miR-196b-5p, hsa-miR-1972, hsa-miR-199a-3p,
hsa-miR-199a-5p, hsa-miR-199b-3p, hsa-miR-199b-5p, hsa-miR-19a-3p, hsa-miR-19a-5p, hsa-miR-19b-1-5p, hsa-miR-19b-2-5p, hsa-miR-19b-3p, hsa-miR-200b-3p, hsa-miR-200c-3p, hsa-miR-204-5p, hsa-miR-2052, hsa-miR-206, hsa-miR-21-3p, hsa-miR-21-5p, hsa-miR-210-3p, hsa-miR-211-3p, hsa-miR-211-5p, hsa-miR-2113, hsa-miR-214-5p, hsa-miR-216a-3p, hsa-miR-22-3p, hsa-miR-223-5p, hsa-miR-24-1-5p, hsa-miR-24-2-5p,
hsa-miR-24-3p, hsa-miR-25-3p, hsa-miR-27b-3p, hsa-miR-297, hsa-miR-29a-3p, hsa-miR-29b-3p, hsa-miR-29c-3p, hsa-miR-301a-3p, hsa-miR-301b-3p, hsa-miR-302c-5p, hsa-miR-302f, hsa-miR-3074-3p, hsa-miR-31-3p, hsa-miR-31-5p, hsa-miR-3120-3p, hsa-miR-3123, hsa-miR-3128, hsa-miR-3129-3p, hsa-miR-3129-5p, hsa-miR-3135a, hsa-miR-3136-5p, hsa-miR-3142, hsa-miR-3148, hsa-miR-3150b-3p, hsa-miR-3161,
hsa-miR-3163, hsa-miR-3167, hsa-miR-3184-5p, hsa-miR-3185, hsa-miR-3187-5p, hsa-miR-3201, hsa-miR-320a-3p, hsa-miR-329-5p, hsa-miR-331-3p, hsa-miR-335-5p, hsa-miR-339-3p, hsa-miR-340-5p, hsa-miR-3606-3p, hsa-miR-3611, hsa-miR-3613-3p, hsa-miR-3616-3p, hsa-miR-3617-5p, hsa-miR-3622a-5p, hsa-miR-3622b-5p, hsa-miR-3646, hsa-miR-3658, hsa-miR-3659, hsa-miR-365a-3p, hsa-miR-3665, hsa-miR-3666,
hsa-miR-3667-3p, hsa-miR-3680-3p, hsa-miR-3681-3p, hsa-miR-369-3p, hsa-miR-374c-5p, hsa-miR-382-3p, hsa-miR-382-5p, hsa-miR-3924, hsa-miR-3925-5p, hsa-miR-3973, hsa-miR-3978, hsa-miR-410-3p, hsa-miR-423-5p, hsa-miR-424-3p, hsa-miR-424-5p, hsa-miR-4253, hsa-miR-4260, hsa-miR-4266, hsa-miR-4270, hsa-miR-4280, hsa-miR-4282, hsa-miR-4284, hsa-miR-429, hsa-miR-4295, hsa-miR-4304,
hsa-miR-4306, hsa-miR-4307, hsa-miR-4311, hsa-miR-4318, hsa-miR-432-3p, hsa-miR-4325, hsa-miR-4422, hsa-miR-4423-3p, hsa-miR-4428, hsa-miR-4438, hsa-miR-4439, hsa-miR-4441, hsa-miR-4446-5p, hsa-miR-4453, hsa-miR-4455, hsa-miR-4457, hsa-miR-4464, hsa-miR-4470, hsa-miR-4471, hsa-miR-4488, hsa-miR-4502, hsa-miR-4505, hsa-miR-450b-5p, hsa-miR-4513, hsa-miR-4514,
hsa-miR-4518, hsa-miR-4530, hsa-miR-4538, hsa-miR-454-3p, hsa-miR-4639-5p, hsa-miR-4644, hsa-miR-4649-5p, hsa-miR-4650-5p, hsa-miR-4659a-3p, hsa-miR-4659b-3p, hsa-miR-4662a-3p, hsa-miR-4668-3p, hsa-miR-4668-5p, hsa-miR-4671-3p, hsa-miR-4678, hsa-miR-4682, hsa-miR-4683, hsa-miR-4688, hsa-miR-4692, hsa-miR-4693-3p, hsa-miR-4693-5p, hsa-miR-4696, hsa-miR-4697-5p, hsa-miR-4699-3p, hsa-miR-4709-3p,
hsa-miR-4711-3p, hsa-miR-4711-5p, hsa-miR-4720-5p, hsa-miR-4729, hsa-miR-4731-3p, hsa-miR-4733-3p, hsa-miR-4735-3p, hsa-miR-4736, hsa-miR-4742-3p, hsa-miR-4748, hsa-miR-4755-5p, hsa-miR-4760-3p, hsa-miR-4763-3p, hsa-miR-4766-5p, hsa-miR-4768-5p, hsa-miR-4770, hsa-miR-4773, hsa-miR-4775, hsa-miR-4777-5p, hsa-miR-4783-5p, hsa-miR-4784, hsa-miR-4791, hsa-miR-4799-3p, hsa-miR-4801, hsa-miR-4802-3p,
hsa-miR-486-3p, hsa-miR-490-5p, hsa-miR-493-3p, hsa-miR-493-5p, hsa-miR-494-3p, hsa-miR-495-5p, hsa-miR-497-5p, hsa-miR-5004-5p, hsa-miR-5006-3p, hsa-miR-500a-5p, hsa-miR-501-5p, hsa-miR-5010-3p, hsa-miR-5011-5p, hsa-miR-502-5p, hsa-miR-507, hsa-miR-5088-3p, hsa-miR-510-5p, hsa-miR-511-3p, hsa-miR-511-5p, hsa-miR-512-3p, hsa-miR-513a-3p, hsa-miR-513c-3p, hsa-miR-513c-5p, hsa-miR-514b-5p, hsa-miR-5187-5p,
hsa-miR-5189-5p, hsa-miR-518d-5p, hsa-miR-518e-5p, hsa-miR-518f-5p, hsa-miR-5192, hsa-miR-5194, hsa-miR-5197-3p, hsa-miR-519a-5p, hsa-miR-519b-5p, hsa-miR-519c-5p, hsa-miR-520c-5p, hsa-miR-520g-3p, hsa-miR-520g-5p, hsa-miR-520h, hsa-miR-522-5p, hsa-miR-523-5p, hsa-miR-526a-5p, hsa-miR-539-5p, hsa-miR-541-3p, hsa-miR-548a-3p, hsa-miR-548ac, hsa-miR-548ag, hsa-miR-548ai, hsa-miR-548aj-5p, hsa-miR-548an,
hsa-miR-548ar-3p, hsa-miR-548aw, hsa-miR-548az-3p, hsa-miR-548ba, hsa-miR-548bb-3p, hsa-miR-548c-3p, hsa-miR-548d-3p, hsa-miR-548e-3p, hsa-miR-548f-3p, hsa-miR-548f-5p, hsa-miR-548g-5p, hsa-miR-548h-3p, hsa-miR-548x-5p, hsa-miR-548z, hsa-miR-550b-2-5p, hsa-miR-557, hsa-miR-5580-3p, hsa-miR-5582-3p, hsa-miR-5582-5p, hsa-miR-5583-5p, hsa-miR-5585-3p, hsa-miR-5588-5p, hsa-miR-5589-3p, hsa-miR-5590-3p, hsa-miR-5590-5p,
hsa-miR-561-3p, hsa-miR-564, hsa-miR-567, hsa-miR-5682, hsa-miR-5689, hsa-miR-5693, hsa-miR-5696, hsa-miR-570-3p, hsa-miR-570-5p, hsa-miR-5700, hsa-miR-5708, hsa-miR-574-5p, hsa-miR-5787, hsa-miR-579-3p, hsa-miR-583, hsa-miR-585-5p, hsa-miR-586, hsa-miR-589-3p, hsa-miR-590-3p, hsa-miR-595, hsa-miR-598-3p, hsa-miR-599, hsa-miR-6077, hsa-miR-6079, hsa-miR-6080,
hsa-miR-6088, hsa-miR-612, hsa-miR-6124, hsa-miR-613, hsa-miR-619-3p, hsa-miR-623, hsa-miR-625-5p, hsa-miR-634, hsa-miR-641, hsa-miR-642a-3p, hsa-miR-642b-3p, hsa-miR-642b-5p, hsa-miR-647, hsa-miR-648, hsa-miR-6499-3p, hsa-miR-6505-5p, hsa-miR-6511b-5p, hsa-miR-6514-3p, hsa-miR-653-5p, hsa-miR-654-5p, hsa-miR-655-3p, hsa-miR-664a-3p, hsa-miR-664b-3p, hsa-miR-6721-5p, hsa-miR-6722-3p,
hsa-miR-6728-5p, hsa-miR-6729-5p, hsa-miR-6734-5p, hsa-miR-6738-5p, hsa-miR-6743-5p, hsa-miR-6754-5p, hsa-miR-6760-3p, hsa-miR-6765-5p, hsa-miR-6771-3p, hsa-miR-6780a-3p, hsa-miR-6783-5p, hsa-miR-6792-5p, hsa-miR-6795-5p, hsa-miR-6808-5p, hsa-miR-6809-3p, hsa-miR-6811-3p, hsa-miR-6811-5p, hsa-miR-6818-5p, hsa-miR-6822-3p, hsa-miR-6833-3p, hsa-miR-6835-3p, hsa-miR-6838-5p, hsa-miR-6841-3p, hsa-miR-6845-3p, hsa-miR-6846-5p,
hsa-miR-6847-3p, hsa-miR-6847-5p, hsa-miR-6848-5p, hsa-miR-6855-3p, hsa-miR-6857-3p, hsa-miR-6860, hsa-miR-6862-5p, hsa-miR-6867-5p, hsa-miR-6868-5p, hsa-miR-6871-3p, hsa-miR-6873-3p, hsa-miR-6873-5p, hsa-miR-6881-3p, hsa-miR-6882-5p, hsa-miR-6887-5p, hsa-miR-6888-5p, hsa-miR-6893-5p, hsa-miR-7-5p, hsa-miR-7111-3p, hsa-miR-7112-3p, hsa-miR-7151-3p, hsa-miR-7158-3p, hsa-miR-744-5p, hsa-miR-760, hsa-miR-7851-3p,
hsa-miR-7856-5p, hsa-miR-7977, hsa-miR-8055, hsa-miR-8057, hsa-miR-8059, hsa-miR-8068, hsa-miR-8076, hsa-miR-8084, hsa-miR-876-5p, hsa-miR-877-3p, hsa-miR-890, hsa-miR-891b, hsa-miR-892a, hsa-miR-9-3p, hsa-miR-9-5p, hsa-miR-940, hsa-miR-943, hsa-miR-9500

microRNA set: regulation of heart rate (GO:0002027)
